Set: TG(20:3(5Z,8Z,11Z)/18:3(6Z,9Z,12Z)/22:5(7Z,10Z,13Z,16Z,19Z))
Species: Homo sapiens
Database: Harmonizome dataset HMDB Metabolites of Enzymes
Link: http://www.hmdb.ca/metabolites/HMDB51172
Set type: metabolite
Association: protein-metabolite associations by manual literature curation
Measurement: association by literature curation

Genes (34):
APOA1, APOA4, APOA5, APOB, APOC3, APOE, CD36, CEL, CES1, CETP, CPT1A, CPT1B, CPT2, DGAT1, DGAT2, LIPA, LIPC, LIPE, LIPF, LIPG, LPL, MGLL, MOGAT1, MOGAT2, MOGAT3,
MTTP, P4HB, PLB1, PNLIP, PNLIPRP1, PNLIPRP2, PNPLA3, PNPLA4, SLC27A1
